Organism: Homo sapiens
Source: miEAA, miRPathDB GO Biological process mature

microRNAs (1):
hsa-miR-193b-3p

microRNA set: positive regulation of DNA-directed DNA polymerase activity
